Transcription factor: ARID3A (AT-rich interaction domain 3A)
Species: Homo sapiens
Database: ChEA3 tissue library, prostate
Content: genes co-expressed with the factor in samples of this tissue

Co-expressed genes (300):
CTC-479C5.12, BRICD5, RP11-315D16.2, RPL21P122, SUN3, ZNF414, MTND4P30, RMND5B, POLD4, SPDYE7P, RP11-10G12.2, MGC2752, DEGS2, RPL23AP57, PTGDR2, P2RY11, DNAJC17, NR1I3, RP11-734E19.1, SRPK2P1, DGCR6, RP1-296G17.3, RP11-290O12.1, RPL13AP6, ZNF526,
MESD, FUZ, DPP6, FOXH1, RP11-345J4.5, RPL5P9, SIX3, RP4-785G19.2, DND1, EMILIN3, RP11-93O17.2, GS1-309P15.4, RSPH9, HMGB1P1, RP11-130L8.3, SHC1P2, AC008686.1, PHKG1, RP11-90O23.1, RP11-692M12.5, NPM1P4, GP1BB, TBCAP3, B3GNT4, AL354828.1,
ANKRD19P, PSMD10P2, AC004953.1, AC111200.2, SH2D7, CTC-484M2.1, SLA2, YWHAEP1, MMP24, RP11-480O10.2, RPL12P12, RP11-542C16.2, RP11-354K4.1, AIPL1, CSTL1, ST13P2, FAM133DP, RP11-48B14.1, LL0XNC01-131B10.2, TMEM239, FAM221B, QTGAL, CCDC74BP1, RP11-983G14.3, RPS8P10,
CRLF2, RP11-434D2.9, GINS2, RPL12P13, DHRS7B, ZNF257, BRD7P2, CTU1, GBP1P1, RP11-23E10.4, THOC2, DLEC1, RPL12P27, ST13P15, RP11-24B13.2, PPP1R27, AC091492.2, SLC49A3, GABBR2, TEKT3, COA8, ITFG2, DNASE2, METRN, RP11-36C20.1,
DGAT1, SLC25A48, CCL15, RNASEK-C17orf49, KCTD19, KRTAP5-4, CABP7, PTGIR, SNRNP35, CTD-2192J16.22, NQO2, RAD9A, PURA, RPGRIP1, RP11-113I24.1, POLR1G, RPL23AP38, RPL5P12, LYPD4, RPSAP75, PPM1N, CHST5, ZNF90, RPL12P42, SLC13A1,
RP11-820K3.2, CTC-260F20.3, DBIL5P, AD000671.6, RPL5P24, HMGN1P38, STOML1, CMB9-22P13.1, BAIAP3, EIF5AL1, RP11-356M20.2, GAGE1, SLC60A2P1, RP5-928E24.4, MTCO1P25, SHCBP1L, AC009950.1, CTD-2090I13.3, ARHGAP19-SLIT1, FUT2BP, ST13P3, PRMT7, ODAPH, TIMM50, TMEM223,
FOXP3, FIMP1, MYL10, YBX1P1, TRMT2A, PIPSL, SLC39A4, RP11-804M7.1, GPATCH1, RP11-234N17.1, KLLN, AC129778.2, JMJD8, SMDT1, RPL13AP3, ZNF385C, CIMIP2A, MIXL1, IFT122, PPP1R14D, PDILT, CCDC34, NAP1L6P, CD72, TRIML2,
ZNF90P3, MMAB, HOATZ, C17orf67, FAAP24, TTC36, RSU1P2, PRR23C, RP11-43P5.1, GGTA2P, HMGB1P5, LSMEM2, TRAPPC5, ABHD1, MIEN1, MRGBP, DDX25, TM7SF2, FRG1FP, SLC5A2, RP11-691N7.6, RP4-701O16.5, HMGN1P14, TTLL2, OR8B6P,
GRK4, RP11-3B12.4, RPF2, LIN7B, HMGN1P37, RP11-54D18.4, LYPD5, TREX2, ZNF791, AC141586.5, SYT14, MNS1, DALRD3, KRT42P, SLC4A1APP1, FAM110A, SUPT4H1, CCDC174, PIGM, RP11-701I24.1, BNIP3P1, SRP72P1, GOLGA6L5P, EIF2S2P2, PRRG3,
RAB13, AC007192.4, PSPN, SLC7A9, CTC-454I21.3, ZNF771, ANKRD16, CCDC107, KNOP1P4, C5orf63, RTL10, RP11-628J14.1, EIF5B, NPB, DNAJB12, NKX6-2, CCNB3P1, AC013474.4, COG7, MED15P9, CHIAP2, PTRH1, RPL23AP31, RXFP1, USP27X,
CWF19L2, STAG3L2, GCDH, GUSBP5, BCL7A, ZFPM1, GAGE12E, PLEKHA3, HAUS5, GALNT9, CENPK, JMJD7-PLA2G4B, RPL13, ARL14EP, MGMT, GCC1, COPS6, TYW2, OR7E14P, PHKG2, GPR85, KB-1027C11.4, ZNF428, RUNDC1, RP11-443I9.1,
FGF8, CADM1, THTPA, RP11-44D5.1, POU6F2, RWDD4P2, WDR55, TERB1, RP11-29H23.5, FAM78A, NENF, ALKBH4, FAM124A, CDX2, RP11-209M4.1, GJD2, NDUFS6, RP11-1081M5.3, HTATSF1P1, MTND2P12, STK16, WDR83, NCR1, ECE2, RPS26
